microRNA set: SF3A1
Species: Homo sapiens
Database: miEAA, miRTarBase mature

microRNAs (78):
hsa-miR-122-5p, hsa-miR-6849-3p, hsa-miR-193b-3p, hsa-miR-1267, hsa-miR-5698, hsa-miR-507, hsa-miR-3135b, hsa-miR-130a-3p, hsa-miR-4696, hsa-miR-450b-5p, hsa-miR-103a-3p, hsa-miR-548as-3p, hsa-miR-129-5p, hsa-miR-4486, hsa-miR-6729-5p, hsa-miR-301a-3p, hsa-miR-557, hsa-miR-301b-3p, hsa-miR-5691, hsa-miR-6864-3p, hsa-miR-4649-5p, hsa-miR-3194-3p, hsa-miR-1276, hsa-miR-32-3p, hsa-miR-548c-3p,
hsa-miR-130b-3p, hsa-miR-367-5p, hsa-miR-2052, hsa-miR-19a-5p, hsa-miR-6805-3p, hsa-miR-4295, hsa-let-7a-5p, hsa-miR-6789-3p, hsa-miR-6512-3p, hsa-miR-508-5p, hsa-miR-8055, hsa-miR-4668-3p, hsa-miR-6809-3p, hsa-miR-6720-5p, hsa-miR-4430, hsa-miR-652-3p, hsa-miR-454-3p, hsa-miR-4432, hsa-miR-450a-5p, hsa-miR-3907, hsa-miR-627-3p, hsa-miR-3672, hsa-miR-4522, hsa-miR-130b-5p, hsa-miR-7703,
hsa-miR-1285-5p, hsa-miR-661, hsa-miR-766-3p, hsa-miR-3652, hsa-miR-106a-3p, hsa-miR-3680-3p, hsa-miR-4423-5p, hsa-miR-451b, hsa-miR-939-3p, hsa-miR-19b-2-5p, hsa-miR-4252, hsa-miR-524-5p, hsa-miR-504-3p, hsa-miR-615-3p, hsa-miR-744-5p, hsa-let-7f-5p, hsa-miR-8064, hsa-miR-19b-1-5p, hsa-miR-431-5p, hsa-miR-4753-3p, hsa-miR-924, hsa-miR-744-3p, hsa-miR-6787-3p, hsa-miR-6501-5p, hsa-miR-4294,
hsa-miR-3666, hsa-miR-520d-5p, hsa-miR-4793-3p
